# chondroblast differentiation

Organism: Rattus norvegicus
Source: Gene Ontology annotations
Aspect: biological process
Evidence codes: IEA electronic annotation; IEP expression pattern; ISO sequence orthology

The process in which a mesenchymal cell, acquires specialized structural and/or functional features of a chondroblast. Differentiation includes the processes involved in commitment of a cell to a chondroblast fate. A chondroblast is a precursor cell to chondrocytes.

Genes annotated directly (6):
- Rara (retinoic acid receptor, alpha): acts upstream of or within, ISO
- Acan (aggrecan): involved in, IEP PMID:20001227
- Fgf2 (fibroblast growth factor 2): involved in, IEA; ISO
- Gdf5 (growth differentiation factor 5): involved in, IEA; ISO
- Ccn1 (cellular communication network factor 1): acts upstream of or within, ISO
- Fgf4 (fibroblast growth factor 4): involved in, IEA; ISO

Identifier: GO:0060591
Parent terms: is a cell differentiation; part of cartilage development
